Organism: Mus musculus
Source: Gene Ontology annotations
Aspect: molecular function
Evidence codes: IBA biological aspect of ancestor; IDA direct assay; IEA electronic annotation; IGI genetic interaction; ISO sequence orthology

Genes annotated directly (2):
- Lipg: enables, IEA; IBA
- Lpl: enables, IDA PMID:16166565; IGI with UniProtKB:P06858 (part of retinoid metabolic process; occurs in extracellular region) PMID:25589507; IDA (occurs in heart) PMID:2563260; IDA (occurs in adipose tissue) PMID:2563260; 3 more

Genes annotated directly: enables, IBA (5):
- Pnliprp2 (pancreatic lipase-related protein 2)
- Pnlip
- Pnliprp1
- Dagla
- Lipc

GO term: lipoprotein lipase activity
Catalysis of the reaction: triacylglycerol + H2O = diacylglycerol + a carboxylate, where the triacylglycerol is part of a lipoprotein. May also hydrolyze diacylglycerol and phospholipids present in lipoproteins.
Identifier: GO:0004465
Parent terms: is a triacylglycerol lipase activity
